positive regulation of hepatocyte differentiation
Canis lupus familiaris, Gene Ontology annotations

Any process that activates or increases the rate or extent of hepatocyte differentiation.

Identifier: GO:0070368
Synonyms: positive regulation of liver cell differentiation; up regulation of hepatocyte differentiation; up-regulation of hepatocyte differentiation; upregulation of hepatocyte differentiation
Parent terms: is a positive regulation of epithelial cell differentiation; is a positive regulation of multicellular organismal process; is a regulation of hepatocyte differentiation
Regulates: positively regulates hepatocyte differentiation
Aspect: biological process
Evidence codes: IEA electronic annotation

Genes annotated directly (1):
- MESP1 (mesoderm posterior bHLH transcription factor 1): involved in, IEA
